Organism: Homo sapiens
Source: CellMarker 2.0
Tissue: Bladder
Condition: normal

Marker genes (1):
- CD209 (CD209 molecule): experiment (PMID 31462402)

Cell type: Dendritic cell, Bladder
Cell Ontology: CL:0000451
Papers: Single-Cell Transcriptomic Map of the Human and Mouse Bladders. Journal of the American Society of Nephrology : JASN 2019 (PMID 31462402)
